GO0017059 serine c palmitoyltransferase complex
Homo sapiens, miEAA, miRWalk GO mature

microRNAs (8):
- hsa-miR-186-5p
- hsa-miR-221-3p
- hsa-miR-454-3p
- hsa-miR-122-5p
- hsa-miR-21-5p
- hsa-miR-92a-3p
- hsa-miR-374b-5p
- hsa-miR-16-5p
